Gene list: CAMA-1
Species: Homo sapiens
Database: Harmonizome dataset Sanger Dependency Map Cancer Cell Line Proteomics
Description: cell line derived from Breast Carcinoma Metastasis (Cell Model Passports, SIDM00920)
Link: https://cellmodelpassports.sanger.ac.uk/passports/SIDM00920
Set type: cell line
Association: gene-cell line associations by differential expression of genes across cell lines
Measurement: protein expression by mass spectrometry

Higher abundance (98):
- DBT (dihydrolipoamide branched chain transacylase E2)
- AMOT (angiomotin)
- PAK4 (p21 (RAC1) activated kinase 4)
- LRBA (LPS responsive beige-like anchor protein)
- HSD17B8 (hydroxysteroid 17-beta dehydrogenase 8)
- HSPB8 (heat shock protein family B (small) member 8)
- PPT1 (palmitoyl-protein thioesterase 1)
- GUK1 (guanylate kinase 1)
- HMGN3-AS1 (HMGN3 antisense RNA 1)
- ERLIN2 (ER lipid raft associated 2)
- S100A16 (S100 calcium binding protein A16)
- POLB (DNA polymerase beta)
- USO1 (USO1 vesicle transport factor)
- KLRG2 (killer cell lectin like receptor G2)
- HSPA4 (heat shock protein family A (Hsp70) member 4)
- BAG3 (BAG cochaperone 3)
- ASS1 (argininosuccinate synthase 1)
- FLAD1 (flavin adenine dinucleotide synthetase 1)
- TSTD1 (thiosulfate sulfurtransferase like domain containing 1)
- AP1S1 (adaptor related protein complex 1 subunit sigma 1)
- GOLM1 (golgi membrane protein 1)
- ARFGAP3 (ARF GTPase activating protein 3)
- PPP6R3 (protein phosphatase 6 regulatory subunit 3)
- RAF1 (Raf-1 proto-oncogene, serine/threonine kinase)
- DR1 (down-regulator of transcription 1)
- UQCRH (ubiquinol-cytochrome c reductase hinge protein)
- SORD (sorbitol dehydrogenase)
- C8orf33 (chromosome 8 open reading frame 33)
- ACOT13 (acyl-CoA thioesterase 13)
- ACSL4 (acyl-CoA synthetase long chain family member 4)
- HSPA9 (heat shock protein family A (Hsp70) member 9)
- EIF4EBP1 (eukaryotic translation initiation factor 4E binding protein 1)
- DCTN6 (dynactin subunit 6)
- CAPZA1 (capping actin protein of muscle Z-line subunit alpha 1)
- GOLGA4 (golgin A4)
- PDXDC1 (pyridoxal dependent decarboxylase domain containing 1)
- STUB1 (STIP1 homology and U-box containing protein 1)
- PPP6R2 (protein phosphatase 6 regulatory subunit 2)
- REEP5 (receptor accessory protein 5)
- CAVIN2 (caveolae associated protein 2)
- CNOT12 (CCR4-NOT transcription complex subunit 12)
- SORT1 (sortilin 1)
- ZKSCAN1 (zinc finger with KRAB and SCAN domains 1)
- DNPEP (aspartyl aminopeptidase)
- SHTN1 (shootin 1)
- ISOC1 (isochorismatase domain containing 1)
- SNTB1 (syntrophin beta 1)
- RAP1A (RAP1A, member of RAS oncogene family)
- RNPEP (arginyl aminopeptidase)
- GSTM3 (glutathione S-transferase mu 3)
- ZFYVE19 (zinc finger FYVE-type containing 19)
- IL17F (interleukin 17F)
- GLO1 (glyoxalase I)
- CLINT1 (clathrin interactor 1)
- DDAH2 (DDAH family member 2, ADMA-independent)
- LOC100653005
- HAGH (hydroxyacylglutathione hydrolase)
- FAM114A2 (family with sequence similarity 114 member A2)
- RUFY1 (RUN and FYVE domain containing 1)
- PPFIA1 (PPFI scaffold protein A1)
- BLVRA (biliverdin reductase A)
- MCCC2 (methylcrotonyl-CoA carboxylase subunit 2)
- PHPT1 (phosphohistidine phosphatase 1)
- ERAP1 (endoplasmic reticulum aminopeptidase 1)
- SEC16A (SEC16 homolog A, endoplasmic reticulum export factor)
- PCBD2 (pterin-4 alpha-carbinolamine dehydratase 2)
- GPD1L (glycerol-3-phosphate dehydrogenase 1 like)
- PPP2R5D (protein phosphatase 2 regulatory subunit B'delta)
- ARFIP2 (ARF interacting protein 2)
- DCXR (dicarbonyl and L-xylulose reductase)
- YJU2 (YJU2 splicing factor homolog)
- FNBP1L (formin binding protein 1 like)
- ACO2 (aconitase 2)
- SLC25A35 (solute carrier family 25 member 35)
- TFCP2 (transcription factor CP2)
- RPL37 (ribosomal protein L37)
- SETD7 (SET domain containing 7, histone lysine methyltransferase)
- SERF2 (small EDRK-rich factor 2)
- NHERF1 (NHERF family PDZ scaffold protein 1)
- SEC23B (SEC23 homolog B, COPII component)
- DNPH1 (2'-deoxynucleoside 5'-phosphate N-hydrolase 1)
- BLVRB (biliverdin reductase B)
- BCAT2 (branched chain amino acid transaminase 2)
- S100A13 (S100 calcium binding protein A13)
- PURA (purine rich element binding protein A)
- CRABP1 (cellular retinoic acid binding protein 1)
- DNMT3B (DNA methyltransferase 3 beta)
- ALDH9A1 (aldehyde dehydrogenase 9 family member A1)
- PDCD4 (programmed cell death 4)
- PPA2 (inorganic pyrophosphatase 2)
- CTTN (cortactin)
- RNY3P9 (RNY3 pseudogene 9)
- ABAT (4-aminobutyrate aminotransferase)
- DNAJC1 (DnaJ heat shock protein family (Hsp40) member C1)
- DCPH1 (damage control phosphatase 1)
- BLTP3A (bridge-like lipid transfer protein family member 3A)
- WIPF2 (WAS/WASL interacting protein family member 2)
- ARFIP1 (ARF interacting protein 1)

Lower abundance (98):
- AAAS (aladin WD repeat nucleoporin)
- ABCC1 (ATP binding cassette subfamily C member 1 (ABCC1 blood group))
- ABR (ABR activator of RhoGEF and GTPase)
- ACAD10 (acyl-CoA dehydrogenase family member 10)
- ACOT2 (acyl-CoA thioesterase 2)
- AGPAT2 (1-acylglycerol-3-phosphate O-acyltransferase 2)
- ANKMY2 (ankyrin repeat and MYND domain containing 2)
- ATP2B1 (ATPase plasma membrane Ca2+ transporting 1)
- AURKB (aurora kinase B)
- B2M (beta-2-microglobulin)
- BAG5 (BAG cochaperone 5)
- BCL10 (BCL10 immune signaling adaptor)
- C3 (complement C3)
- CCDC50 (coiled-coil domain containing 50)
- CCDC71 (coiled-coil domain containing 71)
- CCDC97 (coiled-coil domain containing 97)
- CDC40 (cell division cycle 40)
- CDC42EP1 (CDC42 effector protein 1)
- CEBPZ (CCAAT enhancer binding protein zeta)
- CENPF (centromere protein F)
- CEP295NL (CEP295 N-terminal like)
- CHD1L (chromodomain helicase DNA binding protein 1 like)
- CHERP (calcium homeostasis endoplasmic reticulum protein)
- CHST14 (carbohydrate sulfotransferase 14)
- CHUK (component of inhibitor of nuclear factor kappa B kinase complex)
- CTSC (cathepsin C)
- CXXC1 (CXXC finger protein 1)
- DOCK7 (dedicator of cytokinesis 7)
- DTX3L (deltex E3 ubiquitin ligase 3L)
- EDIL3 (EGF like and discoidin domains 3)
- EHD2 (EH domain containing 2)
- ERCC6 (ERCC excision repair 6, chromatin remodeling factor)
- FNBP1 (formin binding protein 1)
- GLMP (glycosylated lysosomal membrane protein)
- GNG7 (G protein subunit gamma 7)
- GOLT1B (golgi transport 1B)
- GPR45 (G protein-coupled receptor 45)
- GRM5 (glutamate metabotropic receptor 5)
- HNF1A (HNF1 homeobox A)
- HTATIP2 (HIV-1 Tat interactive protein 2)
- IRAK4 (interleukin 1 receptor associated kinase 4)
- KIF22 (kinesin family member 22)
- KIF4A (kinesin family member 4A)
- KIFC1 (kinesin family member C1)
- KPNA2 (karyopherin subunit alpha 2)
- KPNA7 (karyopherin subunit alpha 7)
- KSR1 (kinase suppressor of ras 1)
- L1TD1 (LINE1 type transposase domain containing 1)
- LAMC1 (laminin subunit gamma 1)
- LBR (lamin B receptor)
- LPCAT4 (lysophosphatidylcholine acyltransferase 4)
- MAP3K20 (mitogen-activated protein kinase kinase kinase 20)
- MED18 (mediator complex subunit 18)
- MKI67 (marker of proliferation Ki-67)
- MSRA (methionine sulfoxide reductase A)
- NCAPG (non-SMC condensin I complex subunit G)
- NUP85 (nucleoporin 85)
- NXF1 (nuclear RNA export factor 1)
- OSBPL10 (oxysterol binding protein like 10)
- PARD3B (par-3 family cell polarity regulator beta)
- PBX3 (PBX homeobox 3)
- PDCD11 (programmed cell death 11)
- PHF23 (PHD finger protein 23)
- PIGO (phosphatidylinositol glycan anchor biosynthesis class O)
- PITPNA (phosphatidylinositol transfer protein alpha)
- PLAG1 (PLAG1 zinc finger)
- POLR2G (RNA polymerase II subunit G)
- PRIM1 (DNA primase subunit 1)
- PRPF38A (pre-mRNA processing factor 38A)
- PTK7 (protein tyrosine kinase 7 (inactive))
- PTS (6-pyruvoyltetrahydropterin synthase)
- RAB4A (RAB4A, member RAS oncogene family)
- RACGAP1 (Rac GTPase activating protein 1)
- RAE1 (ribonucleic acid export 1)
- RALGAPB (Ral GTPase activating protein non-catalytic subunit beta)
- RANGRF (RAN guanine nucleotide release factor)
- RBMX2 (RNA binding motif protein X-linked 2)
- RECQL (RecQ like helicase)
- RFC3 (replication factor C subunit 3)
- RHOA (ras homolog family member A)
- RPS10P5 (ribosomal protein S10 pseudogene 5)
- SH3BP1 (SH3 domain binding protein 1)
- SIRT5 (sirtuin 5)
- SNRNP200 (small nuclear ribonucleoprotein U5 subunit 200)
- SPDL1 (spindle apparatus coiled-coil protein 1)
- SRSF9 (serine and arginine rich splicing factor 9)
- TANC1 (tetratricopeptide repeat, ankyrin repeat and coiled-coil containing 1)
- TK1 (thymidine kinase 1)
- TMEM123 (transmembrane protein 123)
- TMEM245 (transmembrane protein 245)
- TMEM33 (transmembrane protein 33)
- TMEM68 (transmembrane protein 68)
- TOP2A (DNA topoisomerase II alpha)
- TPX2 (TPX2 microtubule nucleation factor)
- TRMT2B (tRNA methyltransferase 2B)
- TTTY16 (testis expressed transcript, Y-linked 16)
- TYK2 (tyrosine kinase 2)
- ZGPAT (zinc finger CCCH-type and G-patch domain containing)
